Hyperoxia
Rattus norvegicus, Rat Genome Database disease ontology annotations

An abnormal increase in the amount of oxygen in the tissues and organs.

Identifier: DOID:9007480
Synonyms: Hyperoxias
Parent terms: is a Respiratory Signs and Symptoms
Child terms with annotated genes: Hyperoxic Lung Injury (12)
Evidence codes: IDA direct assay; IEP expression pattern; IMP mutant phenotype; ISO sequence orthology

Genes annotated directly (60):
- Ace (angiotensin I converting enzyme): IEP PMID:21791939
- Ager (advanced glycosylation end product-specific receptor): IEP PMID:17343756 | treatment, IEP PMID:22883037
- Ahr (aryl hydrocarbon receptor): ISO from CTD PMID:23337360
- Alox5 (arachidonate 5-lipoxygenase): IEP PMID:12490039
- Alox5ap (arachidonate 5-lipoxygenase activating protein): IEP PMID:12490039
- Arg1 (arginase 1): IEP PMID:9688940
- Arg2 (arginase 2): IEP PMID:9688940
- Asl (argininosuccinate lyase): IEP PMID:20805789
- Ass1 (argininosuccinate synthase 1): IEP PMID:20805789
- Bdnf (brain-derived neurotrophic factor): IEP PMID:15821016
- Bmp4 (bone morphogenetic protein 4): IEP PMID:23236544
- Bnip3 (BCL2 interacting protein 3): IEP PMID:20157446
- Brip1 (BRCA1 interacting DNA helicase 1): ISO PMID:18948842
- Ccn4 (cellular communication network factor 4): treatment, IEP PMID:23481549
- Cdk4 (cyclin-dependent kinase 4): IEP PMID:18082050
- Cdkn1a (cyclin-dependent kinase inhibitor 1A): IEP PMID:18082050; ISO PMID:9476904
- Cflar (CASP8 and FADD-like apoptosis regulator): IEP PMID:19107989
- Cxcl2 (C-X-C motif chemokine ligand 2): ISO PMID:20220550
- Cyp1a1 (cytochrome P450, family 1, subfamily a, polypeptide 1): IEP PMID:8267628; ISO PMID:15123765; ISO from CTD PMID:24893714
- Edn1 (endothelin 1): IEP PMID:20589171
- Fadd (Fas associated via death domain): IDA PMID:19107989
- Fas (Fas cell surface death receptor): IEP PMID:19107989 | susceptibility, ISO PMID:19107989
- Got1 (glutamic-oxaloacetic transaminase 1): IEP PMID:20049628
- Icam1 (intercellular adhesion molecule 1): ISO PMID:20237791
- Igf1 (insulin-like growth factor 1): severity, ISO PMID:17697625
- Igfbp2 (insulin-like growth factor binding protein 2): IEP PMID:16288470
- Il18 (interleukin 18): IDA PMID:19672068
- Il6 (interleukin 6): IEP PMID:20663297
- Irak4 (interleukin-1 receptor-associated kinase 4): ISO PMID:15622543
- Lpcat1 (lysophosphatidylcholine acyltransferase 1): IEP PMID:23100171
- Mc1r (melanocortin 1 receptor): ISO PMID:8110467
- Mc2r (melanocortin 2 receptor): ISO PMID:8110467
- Mmp2 (matrix metallopeptidase 2): IEP PMID:15128910
- Mmp9 (matrix metallopeptidase 9): IEP PMID:15128910; ISO PMID:18658276
- mt-Cytb (cytochrome b, mitochondrial): IEP PMID:18481000
- Mt1a (metallothionein 1a): ISO PMID:8110467
- Mt2 (metallothionein 2): ISO PMID:8110467
- Mt3 (metallothionein 3): IEP PMID:15680347
- Nos3 (nitric oxide synthase 3): IEP PMID:17937862
- Nqo1 (NAD(P)H quinone dehydrogenase 1): IDA PMID:21551015
- Nsf (N-ethylmaleimide sensitive factor, vesicle fusing ATPase): treatment, IEP PMID:23995663
- Pdgfra (platelet derived growth factor receptor alpha): IEP PMID:15722379
- Pdgfrb (platelet derived growth factor receptor beta): IEP PMID:15722379
- Pdpn (podoplanin): IEP PMID:12922978
- Plau (plasminogen activator, urokinase): IEP PMID:19099788
- Plcd1 (phospholipase C, delta 1): IEP PMID:12850505
- Scgb1a1 (secretoglobin family 1A member 1): ISO PMID:9555576
- Sftpa1 (surfactant protein A1): IEP PMID:11472975; IEP PMID:16620381
- Sftpb (surfactant protein B): IEP PMID:11472975; ISO PMID:10502556
- Sftpc (surfactant protein C): IEP PMID:11472975
- Sftpd (surfactant protein D): IEP PMID:11472975; IMP PMID:18635887 | resistance, ISO PMID:17158597
- Sod2 (superoxide dismutase 2): IEP PMID:2001291
- Sod3 (superoxide dismutase 3): ISO PMID:16100289
- Tacr1 (tachykinin receptor 1): ISO PMID:19633070
- Tgfb1 (transforming growth factor, beta 1): IEP PMID:18353229; ISO PMID:18245268; ISO PMID:20220550
- Timp1 (TIMP metallopeptidase inhibitor 1): IEP PMID:15128910
- Tnc (tenascin C): ISO PMID:17001473
- Tnf (tumor necrosis factor): ISO PMID:8679214
- Tnfrsf1a (TNF receptor superfamily member 1A): ISO from CTD PMID:10781441
- Ttpa (alpha tocopherol transfer protein): IEP PMID:12448818

Further genes annotated to more specific terms (9):
Pdgfb, Fgf2, Shh, Mir21, Xdh, Ptch1, Elane, Hmox1, Nqo2
